# KEGG_ALLOGRAFT_REJECTION

Organism: Homo sapiens
Source: MSigDB 2026.2.Hs, KEGG legacy pathways

Allograft rejection. After transplantation of organ allografts, there are two pathways of antigen presentation. In the direct pathway, recipient T cells react to intact allogeneic MHC molecules expressed on the surface of donor cells. This pathway would activate host CD4 or CD8 T cells. In contrast, donor MHC molecules (and all other proteins) shed from the graft can be taken up by host APCs and presented to recipient T cells in the context of self-MHC molecules - the indirect pathway. Such presentation activates predominantly CD4 T cells. A direct cytotoxic T-cell attack on graft cells can be made only by T cells that recognize the graft MHC molecules directly. Nontheless, T cells with indirect allospecificity can contribute to graft rejection by activating macrophages, which cause tissue injury and fibrosis, and are also likely to be important in the development of an alloantibody response to graft.

Members (37):
- CD28 (CD28 molecule)
- CD40 (CD40 molecule)
- CD40LG (CD40 ligand)
- CD80 (CD80 molecule)
- CD86 (CD86 molecule)
- FAS (Fas cell surface death receptor)
- FASLG (Fas ligand)
- GZMB (granzyme B)
- HLA-A (major histocompatibility complex, class I, A)
- HLA-B (major histocompatibility complex, class I, B)
- HLA-C (major histocompatibility complex, class I, C)
- HLA-DMA (major histocompatibility complex, class II, DM alpha)
- HLA-DMB (major histocompatibility complex, class II, DM beta)
- HLA-DOA (major histocompatibility complex, class II, DO alpha)
- HLA-DOB (major histocompatibility complex, class II, DO beta)
- HLA-DPA1 (major histocompatibility complex, class II, DP alpha 1)
- HLA-DPB1 (major histocompatibility complex, class II, DP beta 1)
- HLA-DQA1 (major histocompatibility complex, class II, DQ alpha 1)
- HLA-DQA2 (major histocompatibility complex, class II, DQ alpha 2)
- HLA-DQB1 (major histocompatibility complex, class II, DQ beta 1)
- HLA-DRA (major histocompatibility complex, class II, DR alpha)
- HLA-DRB1 (major histocompatibility complex, class II, DR beta 1)
- HLA-DRB3 (major histocompatibility complex, class II, DR beta 3)
- HLA-DRB4 (major histocompatibility complex, class II, DR beta 4)
- HLA-DRB5 (major histocompatibility complex, class II, DR beta 5)
- HLA-E (major histocompatibility complex, class I, E)
- HLA-F (major histocompatibility complex, class I, F)
- HLA-G (major histocompatibility complex, class I, G)
- IFNG (interferon gamma)
- IL10 (interleukin 10)
- IL12A (interleukin 12A)
- IL12B (interleukin 12B)
- IL2 (interleukin 2)
- IL4 (interleukin 4)
- IL5 (interleukin 5)
- PRF1 (perforin 1)
- TNF (tumor necrosis factor)

Exact source: hsa05330
